# gamma-catenin-TCF7L2 complex

Organism: Homo sapiens
Source: Gene Ontology annotations
Aspect: cellular component
Evidence codes: IDA direct assay

A protein complex that contains gamma-catenin and TCF7L2 (TCF4), binds to the TCF DNA motif within a promoter element, and is involved in the regulation of WNT target gene transcription.

Genes annotated directly (1):
- JUP (junction plakoglobin): part of, IDA PMID:14661054

Identifier: GO:0071665
Synonyms: gamma-catenin-TCF4 complex; plakoglobin-TCF4 complex
Parent terms: is a catenin-TCF7L2 complex
